Organism: Homo sapiens
Source: Enrichr library Virus-Host PPI P-HIPSTer 2020
Set type: human proteins that interact, or are predicted to interact, with a virus or viral protein
Resource: http://phipster.org/

Genes (16):
STAT3, YWHAG, YWHAH, SRC, SQSTM1, YWHAB, ARHGEF4, STAT1, GRB2, SFN, YWHAQ, FN1, YWHAE, NPM1, SUMO2, YWHAZ

Gene set: Human rhinovirus B86 2A
